Organism: Homo sapiens
Source: Enrichr library Human Gene Atlas
Set type: genes expressed above or below average in a tissue or tissue sample
Resource: http://biogps.org/downloads/

Genes (98):
CTSK, LOC339745, PDPN, SLC35A2, ADAMTS16, GAS1, FGFR2, MMP2, NBEAL1, CCDC71L, KCNE4, MDN1, CLCN5, A4GALT, NYAP2, NOL4L, CHI3L1, MTA2, OR52D1, MYO3A, SCARA3, GSX2, LOC402377, MMP14, LEFTY2,
PTPRB, WNT11, ANO6, DCBLD1, PYY2, CROCC, HDX, PIEZO2, GPR151, PAMR1, NOX1, RMDN2, LOC729799, PATZ1, C22orf31, PHLDB2, GAB3, SLC10A6, TXLNB, SLC26A9, HDLBP, CLCF1, ARK2N, CUX1, ZNF669,
DRC11, CACNA1E, ESR1, PHF20L1, SPTY2D1, CEP57L1, POLR3B, LOC284901, ATG16L2, SERPINB13, CHST4, STARD5, DNAH3, ZNF479, SNCAIP, KDM7A, ZNF333, NRG1, WFDC8, FSTL5, NTNG1, HTR2B, ANGPTL2, KLHL29, LOC339766,
UBOX5, LOC400954, COL24A1, FBLN1, PHOX2A, CEP128, CNGA1, ADAMTS5, NOS1, FAT4, CCKAR, PWWP3B, CTNNA1, MMP10, SLC38A9, RC3H1, FLJ46361, TRIM3, ZNF607, ANTXR1, NABP1, TRIO, GEM

Gene set: UterusCorpus
